Organism: Danio rerio
Source: Gene Ontology annotations
Aspect: molecular function
Evidence codes: IBA biological aspect of ancestor

Genes annotated directly (1):
- slc35c1 (solute carrier family 35 member C1): enables, IBA

GO term: GDP-fucose transmembrane transporter activity
Enables the transfer of a GDP-fucose from one side of a membrane to the other. GDP-fucose is a substance composed of fucose in glycosidic linkage with guanosine diphosphate.
Identifier: GO:0005457
Parent terms: is a purine nucleotide-sugar transmembrane transporter activity
